Organism: Mus musculus
Source: Gene Ontology annotations
Aspect: cellular component
Evidence codes: IBA biological aspect of ancestor; IEA electronic annotation; ISO sequence orthology; ISS sequence or structural similarity; TAS traceable author statement

Genes annotated directly (2):
- Canx (calnexin): located in, TAS
- Pkd2 (polycystin 2, transient receptor potential cation channel): located in, IEA; ISO

Genes annotated directly: located in, IEA (21):
2410137M14Rik, H2-M1, H2-M10.1, H2-M10.2, H2-M10.3, H2-M10.4, H2-M10.5, H2-M10.6, H2-M11, H2-M2, H2-M3, H2-M5, H2-M9, H2-Q1, H2-Q2, H2-Q4, H2-Q6, H2-T22, H2-T24, H2-T27, H2-T5

Genes annotated directly: is active in, IBA | located in, ISS; IEA; ISO (5):
- H13 (histocompatibility 13)
- Sppl2a (signal peptide peptidase like 2A)
- Sppl2b (signal peptide peptidase like 2B)
- Sppl2c (signal peptide peptidase 2C)
- Sppl3 (signal peptide peptidase 3)

Genes annotated directly: located in, TAS; IEA (9):
H2-D1, H2-Q9, H2-T23, H2-Q7, H2-L, H2-K1, H2-Q8, H2-Q10, H2-T3

GO term: lumenal side of endoplasmic reticulum membrane
The leaflet of the endoplasmic reticulum membrane that faces the lumen, including any protein embedded in, attached to, or peripherally associated with it.
Identifier: GO:0098553
Parent terms: is a lumenal side of membrane; part of endoplasmic reticulum membrane
